# CCA tRNA nucleotidyltransferase activity

Organism: Danio rerio
Source: Gene Ontology annotations
Aspect: molecular function
Evidence codes: IEA electronic annotation; ISS sequence or structural similarity

Catalysis of the reaction: a tRNA precursor + ATP + 2 CTP = a tRNA with a 3' CCA end + 3 diphosphate.

Genes annotated directly (1):
- trnt1 (tRNA nucleotidyl transferase, CCA-adding, 1): enables, IEA; ISS

Identifier: GO:0004810
Parent terms: is a cytidylyltransferase activity; is a catalytic activity, acting on a tRNA
